Organism: Xenopus laevis
Source: Gene Ontology annotations
Aspect: biological process
Evidence codes: IEA electronic annotation

Genes annotated directly (2):
- nipbl.L (NIPBL, cohesin loading factor L homeolog): acts upstream of or within, IEA
- nipbl.S (NIPBL, cohesin loading factor S homeolog): acts upstream of or within, IEA

GO term: chromatin looping
A chromatin organization process that starts with the loading of an extrusion motor (by an SMC family complex) onto the chromatin, followed by chromatin extrusion that stops at loop anchoring sites on the chromosome.
Identifier: GO:0140588
Synonyms: chromatin loop assembly; DNA loop extrusion
Parent terms: is a chromatin organization
